# lymph node development

Organism: Rattus norvegicus
Source: Gene Ontology annotations
Aspect: biological process
Evidence codes: IEA electronic annotation; ISO sequence orthology; ISS sequence or structural similarity

The process whose specific outcome is the progression of lymph nodes over time, from their formation to the mature structure. A lymph node is a round, oval, or bean shaped structure localized in clusters along the lymphatic vessels, with a distinct internal structure including specialized vasculature and B- and T-zones for the activation of lymphocytes.

Genes annotated directly (9):
- Cxcr5 (C-X-C motif chemokine receptor 5): acts upstream of or within, ISO | involved in, IEA
- Traf3ip2 (Traf3 interacting protein 2): involved in, ISO
- Rorc (RAR-related orphan receptor C): acts upstream of or within, ISO | involved in, ISO
- Ripk3 (receptor-interacting serine-threonine kinase 3): involved in, ISS; ISO
- Fadd (Fas associated via death domain): involved in, ISS; IEA; ISO
- Pdpn (podoplanin): involved in, ISS; ISO
- Rc3h1 (ring finger and CCCH-type domains 1): acts upstream of or within, ISO | involved in, IEA
- Rc3h2 (ring finger and CCCH-type domains 2): acts upstream of or within, ISO | involved in, IEA
- Cxcl13 (C-X-C motif chemokine ligand 13): acts upstream of or within, ISO | involved in, ISO

Genes annotated directly: acts upstream of or within, ISO (16):
Ccl21, Cd248, Cd2ap, Flt3, Ikzf1, Il15, Il7r, Lta, Ltb, Nkx2-3, Polb, Rcbtb2, Spns2, Tgfb1, Tnfrsf11a, Tox

Identifier: GO:0048535
Parent terms: is a hematopoietic or lymphoid organ development
